Gene list: Neurotransmitter disorders
Species: Homo sapiens
Database: Harmonizome dataset WikiPathways Pathways 2024
Link: https://www.wikipathways.org/pathways/WP4220.html
Set type: pathway
Association: protein-pathway associations from curated pathways
Measurement: association by literature curation

Genes (10):
- COMT (catechol-O-methyltransferase)
- DBH (dopamine beta-hydroxylase)
- DDC (dopa decarboxylase)
- MAOA (monoamine oxidase A)
- PNMT (phenylethanolamine N-methyltransferase)
- SLC18A2 (solute carrier family 18 member A2)
- SLC6A3 (solute carrier family 6 member 3)
- TH (tyrosine hydroxylase)
- TPH1 (tryptophan hydroxylase 1)
- TPH2 (tryptophan hydroxylase 2)
